Transcription factor: FOXO4 (forkhead box O4)
Species: Homo sapiens
Database: ChEA3, GTEx co-expression library
Content: the 300 genes whose expression follows the factor's most closely across GTEx samples

Co-expressed genes (300):
ANKRD40, PAIP2B, COBL, HIPK2, PTP4A2, NIFK-AS1, PSG8-AS1, TRIM41, KIF1C, LINC00320, MAP4K4, CENPB, GOLGA7, SLCO1A2, SHTN1, OLIG1, TP53INP2, FGF1, FBXW4, BCAS1, PKP4, SIRT2, DYNC1LI2, KAT2B, QDPR,
MID1IP1, SEPTIN4, PINK1, MTURN, DAAM2, NUDT3, ZNF853, GAB2, LPAR1, ACBD5, PIP4K2A, PLEKHB1, OLIG2, MAP4, PAAF1, RAB11FIP4, CASTOR3P, TSC22D4, HINT3, SAP18, LINC01630, DOHH, NTM-AS1, SRP14-DT, TSR2,
C22orf46P, HDDC2, ITPK1, DENND5A, PHACTR3, CRIPT, ZBTB47, ASB1, CTNNA3, QTMAN, KIAA0930, PAQR6, GDF1, RFTN2, ACYP2, CDK19, MTSS2, HMX1, WNK1, KIF5B, PCDH9, ERMN, LINC03122, ROM1, MEGF10,
ZEB2, TARS3, SOX8, ZSWIM9, ZCCHC24, QKI, NKX6-2, OPALIN, LINC01792, NIPA1, AMER2, PHLPP1, GDF11, FAM219A, FEZ1, RABEP1, LINC00486, LINC01608, GTF2IP4, TMEM235, KLHL32, SPAST, LHPP, ERBIN, CCP110,
CDH20, PTPN11, GPRC5B, C12orf76, CLIP2, ASPHD1, SNX27, OSBPL1A, CSAG1, DBNDD2, HDAC11, SPOCK3, ZCRB1, RASSF2, NDRG2, GCSH, ASPA, IL17D, NACC2, TFPT, BCAN, LINC01285, COA5, SLC48A1, VCF2,
METRN, TECPR2, VAPB, CLDND1, AKTIP, TULP4, RTF2, PADI2, TMEM229A, POLR2F, ADARB2, SHISA4, TTYH2, C18orf32, GABARAPL2, EVI2A, RNF141, LHFPL3, MVB12B, ZNF271P, OAZ2, ENHO, PTBP1, PRR18, ADAP1,
CNP, POU3F2, SCD5, OSER1-DT, MTMR10, WDFY3-AS2, NPAS3, ETFRF1, ADCY2, ARL8A, GAREM2, NLGN3, SLAIN1, SNN, KIF6, TAPT1, PANTR1, MOBP, SMOX, FAM181B, KCNJ10, KLHL2, SEMA4D, USF2, RNF220,
C1orf122, FRMD5, BAALC, IGIP, TMCC2, GPR62, MT3, SH3GL3, DIPK1C, POU3F3, PACS2, CA3-AS1, COPS9, KIF1B, CASC3, LLGL1, FSD1L, TNR, HDAC2-AS2, ZFHX4-AS1, USE1, LOH12CR2, CNDP1, FAM149B1, SEPTIN7,
DTNA, HDHD2, IPO13, AGAP1, KLHL5, OMG, FAHD2CP, TTL, CTNND2, NKAIN2, GPR27, TMEFF1, AMOT, LINC02072, SOS2, BIN1, PDE6B, USP46, TEX2, EPM2A, PMP2, PAQR8, GPM6B, DIS3L, TMCC3,
UBE2M, FBXW11, MRPS14, JUN-DT, CNTN2, COLGALT2, GMFB, PHYHIPL, TBCB, SELENOW, PCYT1B, ADORA1, LACC1, PSRC1, ZNF664, RAB40B, ENOPH1, MIR9-1HG, HBS1L, ATG4C, CIPC, PEX5L, ITPKB, CPB2-AS1, PLPPR1,
TMEM144, SNHG6, FZD9, GPR37L1, ZBED11, NT5M, MOG, LINC00463, PEX5, NXPE3, TCFL5, DNAJB2, CDK2AP1, GRM3, OBI1-AS1, TMEM170B, EIF4E3, LRRN1, VTI1B, C10orf90, RBSN, WSCD1, TTYH1, TRAK2, KCNK10,
ABCG2, KDELR2, ATP1A2, LUZP2, GET1, B3GAT1, MBP, SAMD1, LINC01299, VBP1, FAM107A, H2AZ2, NKAIN4, ASF1A, ZSCAN16-AS1, TFG, LINC00237, SLC25A18, PSD2, DYNLL2, TTC1, SRARP, FIS1, LINC02123, SAMD8
